Organism: Homo sapiens
Source: Enrichr library DisGeNET
Set type: genes associated with a disease
Resource: https://www.disgenet.org

Genes (12):
CCL17, ELN, FLG, GRN, IFNG, IL4, KRT14, PNPLA6, SH2D1A, TNF, TSLP, XPA

Set: Skin symptom
